Kinase: FYN (FYN proto-oncogene, Src family tyrosine kinase)
Organism: Homo sapiens
Source: KEA3, PTMsigDB library
Content: substrates from PTMsigDB

Substrates (58):
ADD2, H3-3A, GRB10, PLXNA2, NMT1, PXN, FCGR2B, SCN5A, JUP, TGFB1I1, PTPN11, SCN9A, DLG4, PRKAA2, FLOT2, PROM1, PTPRT, CAV1, NFE2L2, SIGLEC10, SNCA, ABL1, CD300LB, BCR, FLOT1,
CD3E, FCGR2A, FYB1, CD5, CHN2, NOX4, FYN, PLXNA1, CLIC5, CBL, STAM2, CD226, PLCG2, CRMP1, SKAP1, MAP2, SLAMF1, PTGS2, RTN4, ITPR1, MAPT, CD300LF, APP, FUS, GRIN2A,
AGAP2, ARHGAP33, MAPK14, RPS6KA3, PECAM1, IFITM3, PTPRJ, ITCH
